Gene list: MP:0008173 increased follicular B cell number
Species: Mus musculus
Database: Enrichr library MGI Mammalian Phenotype 2017
Set type: genes associated with a phenotype

Genes (13):
- Cyld (CYLD lysine 63 deubiquitinase)
- Ikzf3 (IKAROS family zinc finger 3)
- Nedd9 (neural precursor cell expressed, developmentally down-regulated gene 9)
- Hax1 (HCLS1 associated X-1)
- Prkcd (protein kinase C, delta)
- Tnfrsf13b (tumor necrosis factor receptor superfamily, member 13b)
- Fas (Fas cell surface death receptor)
- Cog6 (component of oligomeric golgi complex 6)
- Parp14 (poly (ADP-ribose) polymerase family, member 14)
- Was (Wiskott-Aldrich syndrome)
- Bmf (BCL2 modifying factor)
- Irf8 (interferon regulatory factor 8)
- Ptpn22 (protein tyrosine phosphatase, non-receptor type 22 (lymphoid))
